Relations of Homo sapiens UBE2O in MSigDB transcription factor motif sets, through Pathway Commons

UBE2O has its expression controlled by CEBPA; FOXO4; LEF1; MYOD1; REPIN1; SP1; SP3.